WTAP
Homo sapiens, miEAA, miRTarBase mature

microRNAs (26):
- hsa-miR-542-3p
- hsa-miR-378h
- hsa-miR-5706
- hsa-miR-378f
- hsa-miR-378c
- hsa-miR-4504
- hsa-miR-4782-5p
- hsa-miR-4775
- hsa-miR-6808-3p
- hsa-miR-516b-5p
- hsa-miR-758-3p
- hsa-miR-586
- hsa-miR-375-3p
- hsa-miR-1299
- hsa-miR-548l
- hsa-miR-378a-3p
- hsa-miR-124-3p
- hsa-miR-422a
- hsa-miR-548n
- hsa-miR-378i
- hsa-miR-378e
- hsa-miR-590-3p
- hsa-miR-4638-3p
- hsa-miR-548an
- hsa-miR-378d
- hsa-miR-378b
